Disease: primary autosomal recessive microcephaly 3
Species: Danio rerio
Database: Alliance of Genome Resources disease annotations
Description: A primary autosomal recessive microcephaly that has material basis in homozygous or compound heterozygous mutation in the CDK5RAP2 gene on chromosome 9q33.
Identifier: DOID:0070286
Synonyms: CDK5RAP2-RELATED CONDITION; MCPH3
Parent terms: is a autosomal recessive primary microcephaly
Evidence codes: IEA electronic annotation

Associated genes (1):
- cdk5rap2 (CDK5 regulatory subunit associated protein 2): implicated via orthology, IEA based on CDK5RAP2 (Hsa)
